# epilepsy, idiopathic generalized, susceptibility to, 12

Organism: Homo sapiens
Source: GenCC gene-disease validity submissions

Genes (1):
- SLC2A1 (solute carrier family 2 member 1): strong (autosomal dominant, Labcorp Genetics (formerly Invitae)) PMID:26193382

Identifier: MONDO:0013919
